# CTK3

Organism: Saccharomyces cerevisiae
Source: YeastEnrichr library GO Biological Process 2018
Set type: genes annotated to a Gene Ontology biological process

Genes (68):
CDC7, MRK1, TOR2, PRR1, KKQ8, NPR1, SKS1, KCC4, MEK1, ELM1, SLI15, TPK3, YGK3, CTK2, STE20, SLT2, CKB1, SIP1, IRE1, TPK2, DBF2, YCK2, TPK1, IKS1, CKB2,
PRR2, KIN82, YPK2, PBS2, VHS1, CTK1, PSK2, PRK1, FPK1, YCK1, MKK2, IPL1, GCN2, YPK1, HRR25, TEL1, CHK1, KSS1, YPK3, HRK1, MKK1, SKM1, RBK1, CKA1, YDR248C,
XKS1, RAD53, VPS34, PKC1, SIP2, HSL1, GUT1, ALK1, ALK2, YFH7, CDC5, TDA1, GSM1, YCK3, PSK1, IME2, STE7, SSK2
